Organism: Homo sapiens
Source: DSigDB
Evidence: text mining of abstracts

Genes named with it (1):
- PHETA1 (PH domain containing endocytic trafficking adaptor 1): PMID 20828637, 24168516, 24682791, 25006788, 19854046

Compound: 1-Phenylethanol
